# vulval muscle, type 2(WBbt:0006918)

Organism: Caenorhabditis elegans
Source: WormEnrichr library Anatomic Associations WormBase 2018
Set type: genes associated with an anatomical structure

Genes (10):
- unc-53 (Adapter protein unc-53;Calponin-homology (CH) domain-containing protein)
- unc-103 (Cyclic nucleotide-binding domain-containing protein;Potassium voltage-gated channel unc-103)
- unc-40 (Netrin receptor unc-40)
- ser-4 (G-protein coupled receptors family 1 profile domain-containing protein)
- madd-2 (E3 ubiquitin-protein ligase TRIM9)
- mls-1 (T-box transcription factor mls-1)
- lin-12 (lin-12/Notch intracellular domain)
- elt-1 (GATA-type domain-containing protein;Transcription factor elt-1)
- fbxl-4 (F-box domain-containing protein)
- arg-1 (Delta-like protein)
